Organism: Sus scrofa
Source: Gene Ontology annotations
Aspect: biological process
Evidence codes: IEA electronic annotation

Genes annotated directly (2):
- GRM1 (glutamate metabotropic receptor 1): involved in, IEA
- GRM5 (glutamate metabotropic receptor 5): involved in, IEA

GO term: phospholipase C-activating G protein-coupled glutamate receptor signaling pathway
A phospholipase C-activating G protein-coupled receptor signaling pathway initiated by glutamate binding to its receptor on the surface of a target cell, and ending with the regulation of a downstream cellular process, e.g. transcription.
Identifier: GO:0007206
Parent terms: is a phospholipase C-activating G protein-coupled receptor signaling pathway; is a G protein-coupled glutamate receptor signaling pathway
